Organism: Mus musculus
Source: miEAA, miRTarBase mature

microRNAs (9):
- mmu-miR-539-5p
- mmu-let-7b-5p
- mmu-miR-149-5p
- mmu-miR-706
- mmu-miR-223-3p
- mmu-miR-3088-3p
- mmu-miR-452-3p
- mmu-miR-494-3p
- mmu-miR-3065-5p

microRNA set: Arl5a
